Organism: Homo sapiens
Source: Harmonizome dataset HuGE Navigator Gene-Phenotype Associations
Set type: phenotype
Association: gene-phenotype associations by automated GWAS curation
Measurement: genetic association by text-mining

Genes (21):
- AR (androgen receptor)
- C4A (complement C4A (Chido/Rodgers blood group))
- C4B (complement C4B (Chido/Rodgers blood group))
- CAPN10 (calpain 10)
- CFTR (CF transmembrane conductance regulator)
- CYP11B1 (cytochrome P450 family 11 subfamily B member 1)
- CYP11B2 (cytochrome P450 family 11 subfamily B member 2)
- CYP17A1 (cytochrome P450 family 17 subfamily A member 1)
- CYP1A2 (cytochrome P450 family 1 subfamily A member 2)
- CYP21A1P (cytochrome P450 family 21 subfamily A member 1, pseudogene)
- CYP21A2 (cytochrome P450 family 21 subfamily A member 2)
- HLA-B (major histocompatibility complex, class I, B)
- HLA-DQA1 (major histocompatibility complex, class II, DQ alpha 1)
- HLA-DRB1 (major histocompatibility complex, class II, DR beta 1)
- IGF2 (insulin like growth factor 2)
- IRS1 (insulin receptor substrate 1)
- NR3C1 (nuclear receptor subfamily 3 group C member 1)
- PON1 (paraoxonase 1)
- POR (cytochrome p450 oxidoreductase)
- PRKACA (protein kinase cAMP-activated catalytic subunit alpha)
- TNFRSF1B (TNF receptor superfamily member 1B)

Gene set: Adrenal Hyperplasia, Congenital
